PD199757
Homo sapiens, Probes & Drugs

Targets (8):
- TIPARP (TCDD inducible poly(ADP-ribose) polymerase): biochemical pActivity 8.12
- PARP14 (poly(ADP-ribose) polymerase family member 14): cellular pActivity 5.66
- PARP12 (poly(ADP-ribose) polymerase family member 12): cellular pActivity 6.34
- TNKS (tankyrase): cellular pActivity 6.76
- PARP11 (poly(ADP-ribose) polymerase family member 11): cellular pActivity 4.49
- PARP2 (poly(ADP-ribose) polymerase 2): cellular pActivity 6.26
- TNKS2 (tankyrase 2): cellular pActivity 6.64
- PARP10 (poly(ADP-ribose) polymerase family member 10): cellular pActivity 6.49
